Gene set: RNF170
Species: Homo sapiens
Database: Harmonizome dataset Pathway Commons Protein-Protein Interactions
Description: ring finger protein 170. This gene encodes a RING domain-containing protein that resides in the endoplasmic reticulum (ER) membrane. This protein functions as an E3 ubiquitin ligase and mediates ubiquitination and processing of inositol 1,4,5-trisphosphate (IP3) receptors via the ER-associated protein degradation pathway. It is recruited to the activated IP3 receptors by the ERLIN1/ERLIN2 complex to which it is constitutively bound. Mutations in this gene are associated with autosomal dominant sensory ataxia. Alternatively spliced transcript variants have been found for this gene. [provided by RefSeq, Jun 2012] (NCBI Entrez Gene Database, 81790)
Link: http://www.ncbi.nlm.nih.gov/gene/81790
Set type: interacting protein
Association: protein-protein associations from low-throughput or high-throughput protein-protein interaction data
Measurement: association by data aggregation

Genes (3):
- NRF1 (nuclear respiratory factor 1)
- UBE2U (ubiquitin conjugating enzyme E2 U)
- UBC (ubiquitin C)
